Organism: Homo sapiens
Source: miEAA, NPInter mature

microRNAs (8):
hsa-miR-130a-3p, hsa-miR-130b-3p, hsa-miR-216a-3p, hsa-miR-301a-3p, hsa-miR-301b-3p, hsa-miR-3666, hsa-miR-4295, hsa-miR-454-3p

microRNA set: HERC5
